Gene set: Meningococcal infection_Umbilical vein_GSE4646
Species: Homo sapiens
Database: Harmonizome dataset GEO Signatures of Differentially Expressed Genes for Diseases
Study: GSE4646
Link: http://www.ncbi.nlm.nih.gov/geo/query/acc.cgi?acc=GSE4646
Set type: disease perturbation
Association: gene-disease associations by differential expression of gene following disease perturbation
Measurement: gene expression by microarray

Increased expression (300):
ADAM8, EEF1A1, ATL2, APOC1, CABP1, KCNV2, KCNJ10, TMPRSS11D, TMEM106A, LY6G6E, TTN, ZNF335, SACK1E, THRAP3, CCKAR, SLC26A1, AGMAT, HAAO, XAF1, COL19A1, FNDC11, APCS, NT5C, BPI, ITGAL,
PPY2P, ABCA7, THBS4, MYO15B, FBXW10B, BTNL2, CASP5, TMSB4Y, ALDH3B1, MYH2, ACTN3, NOX5, AFF4, UPK1A, FAM90A1, DSCC1, XRCC3, RFWD3, DEFB1, LOC100130683, MAST3, SMAD9, OLIG2, C1QB, CRABP1,
MAP3K2, PSG3, AQP7, LRP3, CST2, PUS7L, CAB39L, NPY5R, MRM1, PRSS53, GPR20, NT5DC1, OMP, ZFHX2, TBX4, NUDT7, CHRNA6, ADAMTSL4, ITPKA, STARD8, FXYD1, GAPDH, NHERF4, UBA7, POU5F1B,
ATXN8OS, RIBC2, GPRC5D, OR7C2, SPRR3, SH2D3A, DSTNP2, KLK7, HOXD11, VPREB3, POLR1E, PNMA3, PCDHA9, ADH7, ZNF552, SLC44A4, WNT7A, NCKAP1L, KLK1, GJB1, CYP21A2, PRDM8, KLKB1, APOBEC3C, FAM163A,
ARR3, GIT2, DNAH17, SPTB, CHST10, SLC16A8, RPS11, ADGRE2, HP, PTAFR, TKFC, TRIM10, LRP2, OSBP2, NEUROD6, BDKRB2, SH2D1A, CFAP74, WDR62, FAM66D, AP1S1, TNRC6C, LYZL6, FOXO4, CCDC70,
AMOT, KCNQ2, YWHAH-AS1, RBBP9, SMYD5, PRODH, EDN2, DNAJC22, LINC03040, RNF40, TM7SF2, TRPV6, TNK1, MKRN3, CHD8, ZNF646, DRC3, POLDIP3, E2F2, LYPD3, GRIP1, ESPN, INSRR, ALDH3A1, HAND2,
RAI1, ITIH4, SPTBN4, FOXN1, FCGR2C, CD177, FGF22, MYO1A, DDX3X, IFNA4, CRTC1, NMNAT2, SLC11A1, PTK2, TGFB3, SLC7A4, PADI3, SLC19A3, LGALS2, SOX15, GABPA, PPP1R13B, SGCA, CDON, SPEF1,
KCNA6, FABP6, CCL13, GNL3, PTPRO, PRTN3, JPH2, PPFIA4, PRKCZ, HOXC11, RNF25, APOL5, LUC7L, MEIS3P1, GOSR2, EPS8L3, RNF208, ESRRB, PSTPIP1, AMN, PICK1, TUBB4A, HSD17B14, HADHA, LILRB2,
SLC35H1, SSTR3, IL3, DNASE1L2, NONO, NPPC, OSBPL7, HK3, MORN1, KRT20, CRYBB3, RIC3, MPPED1, RRP12, ALX4, RAB26, INHBB, BCL2L14, TREML2, CACNA1B, INS, ZNF471, RPS11P1, NTSR1, DENND2B,
RSPH6A, RAB5C, COL6A2, GHSR, MBL1P, CLK3, SLC26A10P, TAF15, CDADC1, BCLAF1, NOCT, GPR162, SNCG, VWA1, ALDOC, H1-1, DHX9, SMG9, UPK3B, CFB, LALBA, NOL4, CEBPA-DT, HSF4, UMOD,
ARHGDIB, GLUL, ZNF669, FBXO24, EBI3, IL21, SCN8A, FRMD8, ILF2, CALD1, CALU, GPD1, IL1RAPL2, SCNN1B, MYH7B, CCL1, MPDU1, TLR2, TRPM3, FUZ, CST5, FRMPD4, HYAL1, ARRB2, LSP1,
TRAF2, MACROH2A2, EPHB3, PIWIL2, HNRNPUL2, MARCO, PSMD13, EML2, SLC66A3, DUSP9, ITGB4, ADAM30, PTGDS, LPAR2, HCRT, TACR3, KCNS1, VPS35L, FKBP5, MC1R, SPDEF, ABL2, STK16, ETV2, HLA-DRA

Decreased expression (300):
HCN4, GNG13, CSPG5, SLC6A9, NXF3, ENO3, DNALI1, MOK, FOXG1, SPI1, TRIL, EMILIN2, H2BC10, IDI2-AS1, CDKL3, ZKSCAN4, SCNN1D, MSH3, SLC12A8, AMPD1, CLCA4, AMT, AKAP5, SCTR, CHI3L2,
SYTL2, RASA2, AURKC, PTPRJ, KIF6, TP73, KIF25-AS1, ZNF556, KAT2A, PBOV1, REG1A, C3orf18, PON3, XRCC2, CD6, CARTPT, FOXF2, CACNA1F, GPSM3, MMP13, FLRT1, KLF8, KPLCE, PAX6, HNRNPF,
CHST5, BAZ1B, H2BC15, LDAF1, GLB1L, KRTAP1-1, GPC6, HABP4, CRYBB2P1, MAGEC2, DENND2D, SLC6A7, ALKBH3, NACC1, NPM1P12, XRCC1, SIX5, SEC31B, VPS37A, PPP1R2C, STAG3, HNF1B, ZNF688, PLAAT4, MOS,
SERPINA10, FOXD2, CMKLR1, CERS4, MRAS, CRYAA, HLA-DPA2, ZFYVE9, EIF2S3, IL12RB1, H2BC12L, GINS4, PLA2G2A, FNDC8, ABCC6, PGA5, LAMA3, ROR2, OSMR, SLC22A1, SEC14L4, MAP2K7, ACTL8, MEGF11, PKP1,
RPAP2, ABCA4, MNX1, PPT2, PTPN7, ENTPD2, IGLV6-57, EDA2R, HBBP1, ACAN, PADI1, SULT2B1, CAMTA2, S100A9, ZNF177, SH3BP1, TREM2, ASAP1-IT1, GCM1, CRMP1, CACNB4, GDF11, PRSS8, EVPL, ST3GAL2,
DLG4, PPY, ATP2A1, ASIC4, BRSK2, BMERB1, MYCNOS, FCGR3B, QPRT, BPHL, AIPL1, CD14, CCL19, SLC9A2, PILRB, OXCT2, MOGAT2, RASL10A, LRRC3, CCL24, DLG2, PECR, CORO7, CKM, F2,
MPP2, LST1, WFDC2, DPF1, GPR75, CAPN5, KIAA1661, ATP1A2, HPN, DCC, NAT9, MYL7, GABRG2, NVL, TCF15, COPA, COBL, CLCN1, FICD, F11R, ALOX12P2, LAD1, HSD11B1, SLC16A10, IPO13,
FSHB, KRT83, TAS2R1, NAT2, ZC3H3, TNR, CDH4, TRGV5, ARHGEF1, GPR12, ZNF701, KIF1A, ZNF671, KRI1, TPH2, CER1, HNF4G, ENPP3, ABCG5, USP10, KLK10, ABCF3, PVT1, CES1, POLM,
CRYBB1, TRPM2, SLITRK3, APOC3, CCL16, IGKV3-20, PTP4A3, DNAJB5, MED9, LSM12, EPHX3, GLYR1, FLT3, RXFP3, FOXP3, H4C9, KMO, RAX, NTN1, LAMC3, BTN3A1, CDX4, GDPD2, ADRA1B, CCL3,
KIR3DS1, SERPINC1, LIPC, FOXL1, HESX1, WDR5B, IGF2, PRDM12, CRHR2, PCDHB11, MXD3, ETV7, GREM2, KIFC1, MAML3, BCCIP, ENOX1, PPARG, CRNN, SYT12, C3orf36, AQP9, FXYD2, IL24, SLC4A5,
CSF1R, CSH2, OR2H2, SMO, KRT33A, RABL2A, DGKA, OR10C1, ZFHX4, SSTR4, FOXD3, PACS1, AOAH, CTF1, TEC, CRYAB, BHMT, ANO2, ADGRE3, ADRA2C, GZMK, TMEM51, HOXB9, POM121L9P, CRYBA1,
OVGP1, HDHD3, BMP4, SLC10A1, CRYGA, CHM, TNNC2, KCNMB2, PLEKHH3, CCL25, ACTL7A, GDAP2, RLN1, PGM5, KRT75, NEK11, FGF16, TRPV1, ADGRB2, IGFALS, YY2, CSN3, TTYH1, RASAL1, BCL2L1
